microRNA set: glutathione transport (GO:0034635)
Species: Mus musculus
Database: miEAA, GO Annotations indirect mature

microRNAs (14):
mmu-miR-1187, mmu-miR-1198-5p, mmu-miR-136-5p, mmu-miR-297a-5p, mmu-miR-297b-5p, mmu-miR-297c-5p, mmu-miR-466a-5p, mmu-miR-466d-5p, mmu-miR-466e-5p, mmu-miR-466i-5p, mmu-miR-466k, mmu-miR-466l-5p, mmu-miR-466p-5p, mmu-miR-511-3p
